# PTEN (phosphatase and tensin homolog) (part 2 of 5)

Organism: Homo sapiens
Source: GTRD 20.06
Method: at least one ChIP-seq meta-cluster of the factor in the promoter, -1000 to +100 bp from the transcription start site

Bound genes, continued:
ENSG00000219993, PDZD2, SLC37A1, CCDC13, PHF1, CCDC88A, NOB1, TM4SF4, PACSIN2, LOC124904544, TSSK3, ENSG00000226549, PTPRJ, SLC7A11-AS1, WEE1, RNF126P1, GALNT7-DT, TIMMDC1, SNX4, NKAIN1, NT5C3A, FST, CA12, CAPZA2, COG5,
TBX5, GRM2, DAB2IP, ARPC1B, AP002383.2, PDPK1, ENSG00000218676, QTGAL, AC211433.2, FBXO4, HAUS5-DT, AIFM3, RAB20, SRSF11, RPP25L, LCE4A, ENSG00000213018, ENSG00000186854, CPNE1, RAB7A, POLR3GL, GCNT3, BRCA1, RPSAP31, ENSG00000279140,
C7orf25, ENSG00000257341, BLTP1, COPS7B, DHRS1, DTNB, ABHD13, EIF3E, ENSG00000283233, IFT122, TAMM41, ALDH3B2, PTGFR, PLEKHA1, ENSG00000250343, C6orf141, ENSG00000230555, ENSG00000260352, NEMP2-DT, GAL, VSIG10, AC007834.1, ABT1, NOVA1-DT, HPCA,
AC106028.4, AL162412.1, PPIL6, PKM, NOC2LP1, ENSG00000233792, RNF170, AC128709.1, LLPH-DT, CA2, ENSG00000229666, CIZ1, MICOS10-DT, ZNF800, DCAF5, GDA, TCEA2, SUB1, LGI4, CPXM1, DTD2, SRSF2, CAPN15, TSR1, SLC43A1,
MTUS1-DT, AMMECR1L, DAGLB, AP5Z1, RIOX2, ENKUR, UBE2D1, INKA2-AS1, PRKAR1B, DOCK6, SRI, ZNF367, REEP6, ATXN2L, PLXNB2, MTCP1, METTL9, HADHB, FGFR2, CLMP, SDHC, MARCHF3, TEDC1, PKD1-AS1, TPD52L2,
PTTG1IP2, SBF1, RAB11FIP2, ORC6, NCKIPSD, ENSG00000176007, FECH, DDX52, IPMK, ENSG00000279919, CRMP1, CSMD1, SMPD4, UNC5C, SLC30A1, PLTP, PRDM14, DNAI1, ENSG00000264538, ZRSR2, GGCX, CENPP, AC245014.1, RPS6KA1, LRP5,
AL035404.2, FBXL12, BAHCC1, RN7SKP152, DHRS7, AC108142.1, PDXP-DT, RABL2B, PHLPP1, LOC100130612, KCTD8, AC244453.2, RF02164, HSPA12A, WDR24, TADA3, CAMTA1, DNAAF4-CCPG1, GRIK3, SENP8, AHCTF1, LRRFIP1, MFF, SLC30A4, ENSG00000228612,
SLC25A11, CFAP77, ENSG00000272762, ENSG00000264564, DNAJA2-DT, SHISAL2A, ENSG00000106540, NDUFC2, CIMAP2, FBLN2, ZNF213-AS1, TAFA5, PPM1N, GDF6, LOC101929536, DNAJB1, SPACA1, TAF7L, PAXBP1-AS1, CHRNE, PRELID3BP5, NFATC3, CMAS, PELP1, OSBPL8,
MATCAP2, AKAP5, RAC1, CYB5D2, NSUN6, ERAL1, HOXC-AS1, IRF5, THAP9-AS1, AC016737.2, NKAIN2, GIPC1, LOC124905258, ZNF148, TACC3, LYRM4, NDUFB6, FOXO1, RGS17, TMEM134, SPATA22, CHRDL2, TNFRSF10C, PDE9A, PRDM11,
ENSG00000266885, ARAP1, SH3BP2, DAD1, GABBR2, IL13RA1, ACAN, CAPN10, AGBL5-AS1, HACD1, SEC23A, IMPA2, AMOTL2, ACSL3, HECW1, AC027449.1, ENSG00000241889, KCNT1, NXN, RGN, KCMF1, AL136301.1, IGF2BP2, AL713866.1, NMRK1,
PKDREJ, ETS1, CLSTN2, RAPGEF4-AS1, SHFL, HYI, TDP1, GPN1, CCDC137, FOXD1, MINCR, PSIP1, CD99P1, TRIM8, ASNS, ZNF516-AS1, MORN1, RUBCN, ABHD14A, ENSG00000219682, MMP17, C1orf35, CA7, PRKCI, DYNC1LI2-DT,
TMEM97, HMGA2, ESPNL, RGS19, TRMT44, ISM1, GMEB1, CHCHD2, RALGAPB, CNKSR2, GLT8D2, GSN, ASXL2, AC005586.2, SLC66A1, SCNN1A, USP29, AC018692.3, MAN2A2, HEG1, NOVA1, CDC37L1-DT, TM9SF4, UICLM, MIR6821,
MCPH1-DT, CLASP2, ENSG00000230756, FOXL1, HDGF, CNOT12, E2F4, DNMT3A, SAA1, ENSG00000260944, KCTD2, ENSG00000218418, ENSG00000272145, MRPL28, RPL21P98, CYP4F22, INPP5B, SNHG19, MOV10L1, RNA5SP530, MACROH2A2, CPSF6, MADD, CTNNBL1, OTUD4,
CIMIP1, CCDC117, FOXF2, WDHD1, RPL35, AL358473.1, ENSG00000283208, EVI5L, ENSG00000235876, FXYD6-FXYD2, ENSG00000204434, ABLIM3, CDKN2AIP, NDOR1, CFAP144, FAT1, SNX12, PSME4, MAPK6, RUFY1, WDR87BP, SLC38A1, LARP6, ENSG00000223495, PPP1R8,
TMEM72-AS1, GOLPH3L, SEZ6L, OSBPL3, AC073896.4, NAF1, TMEM216, ENSG00000266994, NUP93, MIR4780, CISH, PDE8A, AC069023.1, ANTKMT, PPM1E, LOC124901355, CMYA5, BOC, SHC4, MLEC, DBI, KLHL26, KCND3, ICAM3, ZNF236,
ENSG00000261514, MIR7-3HG, DTWD1, HLA-DPB1, SEH1L, METTL24, ENSG00000244743, PPP1CB, MRPS6, USP35, SPOUT1, RAPH1, LNCMB1, ENSG00000182965, TRAV12-1, VPS50, ARRDC1, TUBB8P6, CLEC16A, CSNK2A2, USP44, TTC31, HSDL1, NRG1, PKD2L2,
PECR, ENSG00000259595, TMEM38A, AP001437.1, FAM50A, ENSG00000239500, ANKRD54, LINC02609, KRTCAP3, ENSG00000248977, SERP1, CCND3, PDHB, POMK, PSME1, PRKCE, SLCO4C1, TEX46, ENSG00000272438, RB1-DT, AC096711.2, TMEM63C, CERKL, MAPK4, ARHGAP27,
PNPLA4, IL10RB, TGFBR1, HPSE2, NSD3, ATXN7L3B, FGF11, CDC37, XKR9, LRRC8A, MAN1B1, LACC1, CCDC6, KPNA1, ZNF557, MKRN3, PODN, SEC24B-AS1, SLC75A1, ENSG00000283529, AZI2, WFDC21P, GPBP1, MAST3, BRD4,
ENSG00000224167, ANKRD44, AP000781.1, FAM20A, ENSG00000254973, TMEM43, SMARCC1, CPLX2, USP47, RANBP6, COMMD7, LRRC40, SYK, MIR3613, SLC35G5, LAMTOR5, KCNQ3, MIR4428, PEDS1, UBE2Z, ZFHX4, AC008622.2, IRX4-DT, WWC2-AS2, BMP2K,
ENSG00000249026, PGD, PTPN12, RC3H1-DT, TRIP6, ENSG00000217624, ENSG00000283143, C6orf89, CTTNBP2, UBA7, C2CD5, AC020922.4, ADAM17, ENSG00000261485, FKBP4P6, ENSG00000255330, LPIN2, PTK2B, BHLHE40, PTBP1, RNF215, SLC46A1, RARRES1, ENSG00000220412, PSMA5,
ITFG1, ENSG00000223935, ENSG00000204071, KHDRBS1, PTTG1IP, ATMINP1, ENSG00000224458, AL359317.1, PODXL2, EMG1-1, MIGA2, SNRPA1-DT, DEUP1, RBBP7, ENSG00000238290, LINC03143, LRCH4, ENSG00000275406, SLC48A1, LINC02873, HNF4G, TRIM39, TMEM61, GAB2, BMPER,
SORL1, DYNC1LI1, AZGP1, TBX1, PTPN23, ANKLE1, PSD3, SLC52A2, AC009495.3, ERCC1, HACD3, ODAD3, LOXL1-AS1, PLD2, MFSD11, ENSG00000260475, CDHR3, COL4A3, YBX1, AC064853.1, C2CD2, SLC6A6, FAM107B, PDIA5, ENSG00000253290,
C1orf50, STIM2-AS1, PARP9, STX11, SPATA24, ENSG00000179082, PPP2CB, WDR75, TLCD4, PIP5K1A, CISD3, CRACR2B, RRAD, SLITRK2, ACP1, MORC2, WHRN, S100PBP, NKRF, GDI1, SOHLH1, SNHG4, ZNF428, FHL5, PIGQ,
CEBPB-AS1, BMS1P4, OVCA2, ENSG00000248590, TRIML2, ENSG00000218586, YIF1A, LINC01554, FBN1, GPR139, SPTBN4, GPLD1, TSLIG3B, GALNT9, ENSG00000111850, ADAM11, EPS15, ENSG00000229367, APLP1, CHKA, GRHL1, MRAS, AFF2, SCAND3, ENSG00000215158,
PSMD11, SLC1A6, KCNIP1, ENSG00000223559, DAPK2, SRGAP1, TMEM219, ZMAT5, CALCB, ENSG00000230104, ZNF397, NPY1R, F2RL1, FOXP4-AS1, RREB1, TEDC2-AS1, ATP6V1A, FMNL2, TTLL6, AL353804.1, ELMO3, SEC16A, NKIRAS2, CCDC112, LLGL2,
PSME3, GLS2, DIP2C, DEK, ITGA6, GPX2, GTSE1, ZBTB16, TBXA2R, ENO4, TARID, ASXL3, MIR4521, RNF216P1, TMEM45B, TRMT5, PAX6, NT5C, PPP3R1, MIR615, ENSG00000279799, PTGES3L-AARSD1, IRS4, LEF1-AS1, SDR39U1,
RNF166, PDLIM3, MPP2, CASD1, MTRR, CTDNEP1, TOB1, SIRT6, CXorf58, RNF175, ENSG00000233529, GOLGA8B, TAF8, SYT16, VLDLR-AS1, DESI2, SIPA1L1, LINC01647, CXADR, ENSG00000228966, LIPT2, IRF8, CSMD3, MROH5, KRT18,
ST8SIA5, FAM221B, ENSG00000281010, HNRNPD, SIRPA, AVPI1, ENSG00000267121, MAPKAPK3, IDUA, CNN2, STAB1, ENSG00000237276, EPRS1, POFUT1, GPRASP1, ENSG00000159239, ENSG00000279708, ENSG00000250538, SND1, ZCCHC7, EVPL, ZMYM1, AC078842.1, TPD52, CRB1,
LAMC3, ILDR2, ENSG00000248925, MYL12B, GPX4, AC015813.4, CBX2, GLIPR2, ENSG00000256248, ATXN2, SMIM1, CACNA2D3, UBE2G2, CACNG6, PTPRG-AS1, VAX1, FOXP1, ZNF652-AS1, NOP14, NCAN, ATP5PDP3, AC106886.3, ENSG00000234515, ALDH6A1, HPS1,
FAM86JP, ELMOD1, NGF, MSANTD2, ENSG00000267852, PITX1, WDR53, PAQR8, ABHD8, TMEM266, ANKRD60, PDCD2L, MATN3, SOCS5, AL358933.1, MACF1, NCBP1, SH3BP1, DYNLL2-DT, ENSG00000263017, AKTIP, AC009126.1, METTL4, ACVR1, ALAD,
ARSI, FER1L4, CCNL1, CXCL6, THEMIS2, ZNF385D, ZFP64, ZBTB46, ATXN2-AS, USP20, ENSG00000251273, MIR5588, HEATR6, ENSG00000231441, SMURF1, BZW1-AS1, ENSG00000267737, UBA2, PIK3CA, TASOR, TMEM132E, LRIG2-DT, MORN3, SLX9, ENSG00000225329,
ARL4A, CUL2, VPS26C, KCNK2, USH1G, CMTM8, GTF2IP12, LINC01116, RPS6KA2, TCF15, FAM86HP, ENSG00000258285, DNAJC25, COL14A1, LRRC2, COQ2, AP1M1, ENSG00000213438, ZNF584, UBE2Q2P2, MAFB, CATSPER4, MIR9-1, VAT1, QSOX1,
FKTN-AS1, CFAP100-DT, ATF1, ENSG00000234775, HAND2, TAF5L, CENPA, CADM4, ATR, HLA-DMA, ZYX, ZNF593, AL390294.1, APOOL, A2MP1, DPP3, KLC3, MERTK, LRP5L, DRG2, ENSG00000225302, LCK, ENSG00000275613, ABCA13, GNA11,
EMC4, DNAJC10, ENSG00000255875, MEF2C-AS1, RRAGC, AC003070.1, PIGU, RANBP2, ACSF2, MMP12P1, RASGRP3, TNKS2-DT, ARHGEF26, LINC01278, ENSG00000231762, AC015726.2, SF3B6, AC021134.1, C2orf15, ENSG00000224916, LINGO1, TNFRSF1B, ADAMTS7P1, MIR4787, ALG3,
ENSG00000272057, MEX3B, RUVBL1, AL391069.3, RANBP3-DT, STARD3, GINS4, CCDC159, MAP6D1, CFDP1, SSR4P1, ENSG00000272657, GRSF1, ASH1L, DLGAP1, KIRREL3-AS3, LINC00326, ENSG00000270993, CTSG, IL23R, CBX8, ENSG00000237352, IL21R-AS1, BICRAL, ZNF574,
FBXO27, CHRAC1, ECPAS, SWAP70, CIC, UTRN, AC119403.1, RHBDF1, USF2, PCDHB2, TESK1, ENSG00000268173, S1PR5, DTNA, GNPNAT1, MEIOB, PDCD6IPP2, CTDP1, ENSG00000225530, RPA1, GPRC5B, MAN1B1-DT, KLC2, FAM133A, SPO11,
MNT, MARCHF5, STAU2, PRKDC, PPM1G, KRT18P34, PRKCQ, VPS37D, GOSR2, SIVA1, CD55, MIR4449, LDLRAD3, GPAM, ZFHX3, SPG11, UEVLD, FGFR4, AOPEP, GABPB1, ENSG00000228259, ENSG00000265690, TMEM200A, MOCS1, TMEM121,
METTL17, AP1S2, SLPI, PATL1, RASL10B, TMTC1, MTERF4, LINC02482, DPH7, MX2, SLC50A1, LINC01350, NR2F6, RRAGD, RRP9, TMEM186, AGO1, POLM, VPS33B, SLC29A4, RNF213-AS1, SLC4A3, DCDC1, ENSG00000181135, ENSG00000258017,
DDX11L17, STX16, PIPOX, DMXL2, SLC8B1, CAMK2N2, ENSG00000257488, ADCK2, NREP, ANKRD33, TOP1MT, BRMS1, RPS18P3, MIR5787, ARL8B, ENSG00000196741, GRIK5, SMAD5, MPV17L, RPF2, DCAF8, ENSG00000259053, AL512598.1, IER2, STON2,
FLVCR2, ATG10, F8, PDPR2P, ZHX1-C8orf76, TMEM200C, TRIM50, MKLN1-AS, ADGRG2, DCAKD, PDLIM2, HES2, SLC6A4, DMGDH, AGO3, RASL12, MTMR10, PLEKHM2, BACH2, MAPK8IP2, LOC124906194, SYF2P1, LINC02263, ENSG00000256902, ENDOV,
GXYLT2, USP21, ZMYM4, ATP2A1-AS1, MIB2, FBXO32, HTR7, TCF3, PHKA1, KLHL42, MIR3678, AC011498.1, SPRING1, PROK2, CAGE1, ZBTB8B, TTF2, ZPBP, AC027031.2, LRRC25, DNAJA4, KHDRBS3, MDH1B, HMG20A, ZCWPW2,
STK33, RANBP3, ENSG00000262879, WBP4, ENSG00000242352, PYM1, RNU6-28P, RGMB, ENSG00000239881, EHD2, MGME1, PTCHD1, SHD, MTFP1, PRKAR1B-AS2, RAB28, ENSG00000263146, PLOD2, GALNTL5, PTPRU, CAP1P2, NHLRC1, ANP32E, ENTPD5, MAPK14,
ENSG00000279877, NEDD4L, ATPAF1, ENSG00000251445, LZTS3, PPP1R15B, ENSG00000268750, SYNJ1, AHCYL1, LAS1L, CENPX, ME1, AC018680.1, MYLIP, CGREF1, COPS2, AL353593.1, KIDINS220, BICDL2, SPATA33, AJAP1, GTF3C5, CSNK1A1, INGX, CYP24A1,
RLIG1, CYB5D1, RN7SL221P, MZT2B, TNFRSF12A, AL031848.1, SFT2D2, NHP2, SLC25A22, ENSG00000253217, TGS1, VSTM2B-DT, CLIC4, SHISA4, MICAL3, BLCAP, SLC22A5, ENSG00000226074, GGNBP2, OXGR1, GAB1, XK, ENSG00000227141, SLC37A4, TTC38,
THAP1, FOXK1, IBA57, TBK1, MPDU1, RPL26, FBXO36, CCDC34, ENSG00000224128, C8orf88, AFAP1L1, ENSG00000255909, H1-10, DAP, ENSG00000266929, ACSBG1, MBOAT2, COX6B2, AIMP1, FGF10, HOXA-AS3, PTAR1, MSANTD2-AS1, AC022098.4, SNX10,
LINC02897, ARID3C, LRRC45, HES1, IL6ST-DT, AC026770.1, C2orf72, FAM225B, RPL13A, LEO1, ENSG00000261029, DKFZP434A062, DAXX, PLEKHG4B, NRF1, CIMIP2B, ENSG00000259349, HMCN1, AC120024.1, ENSG00000214796, MAPK8IP1, ATXN7L2, NPB, RBMXL2, GATD1,
ISG20L2, AAMDC, ARPC5L, RIOK1, DIAPH3, ENSG00000276431, BRD7, PANX1, RPS6KB2, ENSG00000263809, ENSG00000277013, RHBDL1, PROX1, RUNX3, GGH, ZNF677, ZNF512B, ZNF385C, DDX11, HIC2, HIPK1-AS1, TRIM47, CLDN10, AL080276.2, CCNE1,
YIPF2, ZFP57, ZSWIM7, MYOCD, C2orf42, ANKDD1B, AQP3, NSL1, TM2D2, CASC3, AXIN1, GPBP1L1, FRMD4B, GCK, FGF9, DHX35, CLEC12A, SLC25A51, TP53BP2, NGEF, KIRREL2, LRRC20, FUBP1, IDS, CRYBG1,
UBE2J2, CBL, ZNF652, ATP5PF, DDX51, ENSG00000254067, AP003068.1, ENSG00000259513, PLPP5, DPAGT1, ENSG00000269303, FILIP1L, DHFR, ZGPAT, FCRL1, KIF21A, TCTN1, AL353150.1, LMBRD1, RIDAP2, SIN3B, GPR12, TSC2, GSTM4, DYNC2I2,
ENSG00000229970, SEMA3C, TIAM1, PPP2R5CP, SLC2A6, PDHA1P1, MPHOSPH10, AC104002.3, ERN1, GCFC2, GMPPB, ACACA, SP1, INTS4, CBX1, ENSG00000256742, AP2A1, PYGO1, USP25, M1AP, SUSD4, SIRPG, TBC1D9B, KRT73-AS1, ENSG00000261719,
MTA1-DT, ENSG00000241532, WNT1, MED16, SLCO5A1, PHKB, ZNF354B, GKAP1, ZNF76, GPR146, ENSG00000228709, ENSG00000239941, PAX2, ARK2C, ADPRS, KDM1B, CFAP74, SGMS2, EFEMP1, CDC45, BLMH, COLEC11, EN1, FAM86DP, BMP8B,
ACP7, SNTG1, MYO3A, WASL, PVR, RFX7, PLEKHG6, NUSAP1, ZFP37, ENSG00000278200, RNA5-8SP2, MYO1B, YPEL3-DT, ATP7B, ENSG00000259579, ENSG00000256377, RPS2P4, RNF150, MIR6776, TMPRSS13, TIGD2, DLX6, PAM16, ANKRD36, CAPN10-DT,
NNT, ERCC6L2-AS1, ENSG00000238058, DDHD2, KCNC2, IL4R, SNORD43, NUP58, DIPK2A, ENSG00000174028, NXPH3, APBA2, SELENOS, IL20RA, ENSG00000203706, BARD1, ANAPC11, ICA1, ALOX12B, MIR4530, TRBJ2-6, CYP27A1, LOC105370941, MTURN, MAN1C1,
GFM1, ENSG00000235636, HACL2, ENSG00000179342, CDC42BPA, RASA1, KIAA0319, MAZ, AC133919.1, EXOSC7, SEMA4B, PSD, CLDN16, AC118553.1, PDE5A, IHH, FAM167A, SACK1H, KCNJ11, DIS3L2, TMEM178A, PKIG, CYLD, TNC, APH1B,
LINC01783, TBC1D26, PLXDC1, MAMLD1, SSTR2, VPS29, RIOK2, ACLY, TAFA2, PLEKHG4, ENSG00000246095, CDK2AP2, TMCC1-DT, ATMIN, FHIP1A, LINC03053, SAMSN1, ENSG00000253395, LOC115308161, TCL1A, AC243547.2, DMWD, MKRN1, ENSG00000226425, MECOM,
KCNA6-AS1, VPS37B, NKX6-1, PDK3, ENSG00000185221, AP000697.1, LRRC8C-DT, SNORD55, POPDC3, BIRC2, RNA5SP155, GLT8D1, ENSG00000257800, IFI27L1, PDE3A, OTULIN-DT, JADE1, AC096536.2, IDH3G, ENSG00000253618, PXDNL, SLC35F3, NEK4, METTL22, RAB3IP-DT,
MARK2, PBX4, RABGGTA, ENSG00000274167, RBM33-DT, ZNF274, ARHGEF10, LARP1, TEKT2, STIM1-AS1, AC018638.6, ELOBP2, GRM7, FMNL3, DSEL-AS1, NWD2, HSPB8, NFATC2, TADA1, STRC, AMOTL1, BCCIP, CHRNA3, TBC1D2, MYO5B,
EYA4, GOLGA8A, TUBB4B, TCEAL8, SQLE, RMP24, PLXNB1, STIP1, ENSG00000259725, ENSG00000248955, ZBTB7A, ZNF227, RHOA, RABEP1, AC093677.2, MIR4458HG, C19orf12, TMEM14A, ENSG00000249790, ENSG00000228283, EEF2K, ARMH1, ENSG00000173366, BRINP1, LITAF,
FITM2, CEP85, RIMKLA, PSMB6, DIPK1A, BOK, DBX2, NPTN, AL035250.2, LITATS1, LTBR, CSRP1-AS1, SSC4D, RPL6, PRELID2, LINC01779, MLXIPL, PRPSAP2, RAD52, SIGIRR, ADCY9, NTF4, VRK1, RSAD1, C14orf39,
RALGPS2, CDC42, CCSAP, ENSG00000261242, RCE1, LOC124905068, ENSG00000243347, CDKL4, LOC122526780, TESK2, CNOT1, STRN3, ENSG00000270412, CTNNB1, ENSG00000253924, IFT38, EEF1AKMT2, TCP11, DUOXA1, AC005696.1, RPL21P25, LBX1-AS1, RUNDC3B, CDR2-DT, RNA5SP95,
MMP24, LRFN5, AC079305.1, ENSG00000223815, CSTF1, TBR1, BABAM2, RHPN1, ARHGAP20, MAP3K20-AS1, ENSG00000214330, CHST13, MARCHF7, NPEPPS, POMT2, RRP15, CENPS-CORT, SETD3, CAMK2B, STAP2, ENSG00000243289, FGFRL1, ACOT8, LINC01750, SPTBN1,
ADHFE1, CCNYL1, C21orf91, KRTCAP2, LOC100288123, COG8, SLC25A20, UBE2V2, ISM2, AC116021.1, ENSG00000268364, ENSG00000224309, ITPRIPL1, CCNI, SESN1, AP000894.3, MSI1, AC100775.1, ATXN1L, TAF12, ENSG00000255507, GPR85, IFNGR1, DPY19L2P3, AP006587.1,
LINC01266, MANBA, HOXA1, ZNF778, LOC105378933, PSMB3, RIPPLY3, ZC3H12A, LCN6, PSCA, ZSWIM8, PPIP5K2, DCAF13, NAE1, ENSG00000282968, GORAB-AS1, LHX1, SBF2, MAP4, AGRN, PRKCG, SLC25A3P1, NOL7, MOB3C, LIN28B-AS1,
PIM3, CERS6, CLSTN1, DENND2A, ACKR3, HS2ST1, CTBP2, SLC15A3, NCBP2AS2, DIXDC1, CHCT1, PUDP, PEDS1-UBE2V1, GALC, B9D1, FKBP15, AC020934.2, MIR4632, DYRK3, BCKDK, VASH2, CLUHP3, SLC25A39, ZFYVE19, DCLK3,
BAP1, ENSG00000260992, CYP1B1, ENSG00000254333, MRPL46, RBM8A, PAWRP1, PPP1R26, ENSG00000231167, PITPNM2, NCAPH2, ZNF507, MYO7A, TRIM45, ATP5MJ, FEV, DORIP1, TLE3, INTS11, MTMR2, ARHGAP5, ENSG00000259784, IFRD1, CARM1, NSMF,
RANBP17, PIK3R5, ENSG00000180385, SIRT3, STAM2, KDM7A, MYOZ3, ZNF207, ECHDC2, ENSG00000253615, PIAS1, NECAP1, FFAR4, NUF2, KRAS, ENSG00000267001, KCNJ2, TMEM37, MCM10, UBXN2A, BRD10, PIK3R2, ENSG00000224616, RETREG2, EXOSC3,
PRKN, PLA2G12A, NCOR2, LINC01639, ABR, SEPTIN11, RASSF8, PIGZ, HTR1B, PPT1, RERE, RC3H2, ZNF280B, TMEM69, ATP11B, ATP13A1, ENSG00000255838, PLEKHG5, ENSG00000225976, TMEM158, RUSF1-DT, ICMT-DT, GPC1, ENSG00000280349, PLA2G4C,
RNF14, POM121C, ENSG00000273472, ENSG00000252850, ADGRF3, C1GALT1C1L, NISCH, RNF24, MYH14, AC022784.3, SMAGP, ENSG00000249352, SMAP1, NANOS3, PMCHL1, ENSG00000274798, SEZ6L2, RNF31, ENSG00000261886, PHYH, ENSG00000226507, OARD1, KCNJ3, ENSG00000225975, ENSG00000283332,
GXYLT1P7, HEY2, WNT7A, IL16, CIR1P1, ELAC1, ZEB1, NCSTN, FGFR1, LATS1, RMRP, SLC35E4, LARP4, RGS4, MLXIP, GATA4, ZNF517, ADGRD2, KIAA1586, CCZ1P1, SNHG28, CASKIN1, FHDC1, C18orf54, ADAMTS2,
DFFB, DOCK9, RRP1, AC025580.3, ULK1, PTPMT1, ENSG00000279393, ENSG00000196605, TPK1, NKAIN3, NPHP3, AHI1-DT, SUZ12, CNOT6L, RABGAP1L, LAMB2, MSH6, NIBAN3, BACC1, ENSG00000231147, ENSG00000258924, ATP2B3, TIGAR, ENSG00000242908, MAST1,
MAD2L2, SNHG11, DDHD1, RNA5SP480, MIR638, KLF2P4, LRFN3, PYGB, ELL2, MLLT3, ZEB2-AS1, ERMARD, SYNDIG1, ACTR6, EZH2, TSTD2, PARD6A, CASP4, CIMAP3, AC103724.3, ADORA2A, RUFY4, FGF3, AVEN, ALS2CL,
ENSG00000267799, GREM1, FAM120C, AQP4, PARVB, SSBL5P, OR51I2, CFAP161, SETD1A, ENSG00000204709, ENSG00000279296, AC108025.1, ZNF569, KCTD15, SVIL, WNK4, ENSG00000278922, ACBD5, ZMIZ2, EMC8, EMID1, COPS8, MOCS3, BMP8A, ICMT,
TP53INP2, QPCTL, LINC01356, ANKRD20A5P, AP001160.3, SSBP2, TUBB8, ZPR1, GCC2, SS18, LOC100420424, SMIM17, COX6CP15, RALA, MRPL10, LAMTOR2, TRAPPC8, IL6ST, ABCB10, BFAR, GPC3, ARMH4, ENSG00000261553, UNKL, ZNF444,
NFIA, TTC16, SLC18A3, MPPED1, TWIST1, ZNF639, GNG12, NQO2, FLOT1, LINC02746, STIL, PPP1R14C, LGALS12, MT1IP, MTND5P7, ODF2L, MPST, MIRLET7I, AC026691.1, HM13-AS1, MIR3659HG, FLJ38576, AC012306.2, GRB2, ZC3H15,
WWP2, DLG1, SRSF4, RAP2B, MFHAS1, HCCAT5, YJEFN3, TMEM151A, PDZD7, UBAC2, HOXB3, NCAPD2, SIAH2, SLC66A1LP, TMEM170B, ZFAND3, KLHL2, HIVEP3, SORCS1, ENSG00000230665, RMDN1, GNPDA1, LOC124903629, GJB6, PTBP2,
PPP1R13L, CFAP298, USP2, TMEM138, DYSF, ZNF252P-AS1, SNX25, EHBP1-AS1, ENPP7P8, ENSG00000241439, PPP2R5C, THAP2, KIAA2013, DDX11-AS1, PGAP2, PNRC1, SGIP1, YIPF4, PNKP, AL133396.2, SCN11A, NCOA1, PCBD1, KIF14, OSTF1,
ZFYVE27, USP38-DT, PRDM5, CACNA1B, EIF4H, ENSG00000273004, LARP4B, SLC38A2, VPS36, DIS3L, BCL2L1, KIAA1143, AC005224.1, DMXL1, ENSG00000188086, SLC38A4, SCAF8, LOC101929408, MAD1L1, PRKG1, FSIP2, AP1AR, FOXN3, TOMM40, ACOT13,
LDLRAP1, GALNT1, MRPL2, NPW, IRF6, PLEKHA8P1, TPCN1, VGLL4, CAMKMT, HEATR5A, MRPL11, ZIC3, MRPS14, ACHE, ENSG00000265008, AC010223.1, FZD7, AL731577.2, ENSG00000258173, SLC27A4, LDHA, GJD4-AS1, RLF, YME1L1, MIR1180,
KHSRPP1, STUB1, ZNF319, ZNF747, CSRNP2, FNDC10, MAPK7, CCDC40, HDHD5, TMEM106B, PTGES2, PIR, ST6GALNAC2, UBC, CELF1, LOC105377543, RBX1, CNTN4, ELP1, NAA40, ZNF114, ENSG00000228519, LOC105374655, DPH6-DT, C3orf18,
IPO4, NEUROG2-AS1, SCN5A, ENSG00000225760, GAA, WDFY1, ENSG00000237264, GINS1, ENSG00000270330, TMCC2, TMEM8B, ENSG00000275134, GATAD1, MKLN1, LINC00484, AJM1, ZDHHC4, HTATIP2, ENSG00000272710, AATF, FCRL4P1, SEC61G-DT, ZNF570, MFSD8, HSPA2,
SCAANT1, DNM1, ZNF668, LAMP2, NBR1, H6PD, AC106028.2, ODF2, ZNF503, NDUFAB1, PCNA, SETX, SLC25A2, GPR68, VLDLR, ZNF670, FAM229A, TSNAX-DISC1, CNTNAP5, KIFC1, PCED1B, RN7SL555P, INTS8, USP33, TOR2A,
PRRC2B, HID1, PSMC1, ST6GALNAC3, BNC2, PRPS2, ENSG00000266865, ENSG00000258048, RNU6-559P, NAMPT-AS1, QRICH1, CDT1, GRK2, ACP2, HILPDA, KIAA1328, POGLUT2, TRPT1, ANAPC7, ARF1, DXO, KDM5A, COMMD3, WWTR1, PUF60,
PXK, RYR3-DT, ZSCAN20, DLGAP4-AS1, ADCY4, ROPN1L, FSCN1, ANKRD34C-AS1, DGKQ, EMBP1, ARMC10, PLD3, MCRIP2, NCAM1-AS2, ARPP19, SCAMP1, UBE2E1, CCDC88B, ADGRA2, LOC124904642, COBL, PDE2A-AS1, IRF7, AC064807.3, TUSC3,
AP005901.2, MS4A12, SIK2, PDLIM4, RAB9A, METTL8, USP13, MIR124-1HG, ARHGAP31-AS1, CDC42EP3, LOC124907880, CNTROB, AC011815.2, PCDH9, DNAJB5, MIF, ZMYM5, HOXB-AS3, UROD, ANK3, LOC101929609, CCDC102B, EFHD1, TRAK1, ENSG00000276958,
NWD1, RNU5F-2P, ZNF624, MPP3, KCNC4-DT, LRIG2, SRRD, FSCN2, RASA2, FLNB, AC010735.2, ZDHHC9, TDRD10, CFAP276, NDEL1, KCNC4, LYPLA1, VPS26B, UNC93B1, ENSG00000241622, LINC02175, VPS45, KCNN2, CEBPA-DT, FAM135A,
ENSG00000225028, OSBPL1A, PHF10, A2M-AS1, TM7SF2, CYP4F8, AL596094.1, KCTD21, TRAPPC12, ITFG2-AS1, TNFRSF10A-DT, SNRPA1, ENSG00000280440, GPR176, RASGRF2, ENSG00000233246, LRIG1, ENSG00000234709, PHF12, HIF1AN, PRR7, GGPS1, AL162497.1, ZSWIM3, ENSG00000224157,
KCND2, RNU6-926P, LOC107986163, ENSG00000224172, EDEM1, RPL13AP13, H3-4, YOD1, VRTN, ENSG00000266969, ADGRG6, RAB27A, SORD, SMC4, ZMYND10, SNAP25, SVIP, CHST3, TYMP, B3GALT9, FTHL17, KBTBD8, TMEM132B, ENSG00000280148, ELFN2,
ENSG00000280244, GABRG3, SKP1, ARID5A, ATP8B1-AS1, ENSG00000229947, PDZD8, THBS1, LAMB4, ISLR2, ENSG00000253355, UQCC2, MBP, ENSG00000259060, C8orf82, GNG4, ENSG00000253390, RBPMS-AS1, CAMK2N1, NKPD1, ADGRL1, NDUFAF8, ENSG00000270705, HOMEZ, AMZ1,
JMJD1C-AS1, RAP2C-AS1, LRR1, CTCF, ENSG00000271855, HOXB5, PRPF38A, PRKCQ-AS1, USP34-DT, FAM193B, ENSG00000231686, LINC01257, SEMA5A, AC009812.1, USP49, FRMPD4, AC096920.1, ENSG00000279227, MRPL58, ANTXR1, PCDH19, ATP13A3, RUNX1T1, PRKAA1, ENSG00000274245,
MRPL17, CATSPERE, DLX2, PSMD14, TZMP1, MIS12, VWA1, ENSG00000267227, LUZP2, UPF3A, RPS2P17, AHR, ARPIN, ENSG00000245768, RANBP1, PPP3CA-DT, CD59, CDK10, ENSG00000227001, CCDC102A, TMEM220, RGS7, TERB1, KLLN, PITX1-AS1,
CHD6, SYT7, BMS1P4-AGAP5, REL-DT, CCN1, ANAPC16, SNX29, AC087239.1, PMAIP1, DENND6B, DACT1, AC021242.3, CT70, TFCP2L1, AC002094.4, ZNF521, TMEM191A, MIOS, ENSG00000280087, LAMP1, IQANK1, VIPR2, NDUFS7, NDRG2, CDKN2B-AS1,
CDKL1, GPNMB, GABARAPL2, ENSG00000203648, SNRNP40, SNORD46, NPL, FKTN, DNAJC30, CHMP4B, E2F5, ENSG00000231031, RNA5SP284, ETV3, RPS2P1, ABHD1, ZNF385A, FZD9, ZFP62, C8orf58, PRRG4, RIPK3, RAB3A, DAZL, YWHAZ,
LOC124904522, SERTAD2, IKZF2, CWH43, CDCA8, TTLL9, XRCC3, CGN, PYURF, STMND1, MARCHF11, ENSG00000232332, ENSG00000267699, SERP2, UBE2B, TYMSP1, PLAAT3, ARL3, MOB3A, WDR48, SLC25A13, IFNAR1, SUSD1, HMGN4, USP31,
ENSG00000240429, DNM3, ENSG00000258744, TNS1, TMEM242, ENSG00000277072, ARPC4, METTL25B, DLG1-AS1, RHOBTB1, NLGN1, LOC124904542, WIPF3, ENSG00000213082, ENSG00000259521, RHBDL3, HADHA, C19orf25, CT62, ENSG00000260608, LEMD3, ENSG00000234494, CARMIL1, PIP4K2C, SMCO4,
MED26, SKAP2, HAR1B, RINL, ATP2A2, AC001226.1, C1orf174, MIDEAS-AS1, RFFL, ENSG00000275833, ENSG00000237206, LINC02817, ZNF398, ENSG00000204685, FGF4, FZD10, MSTO1, LINC01962, LRP1-AS, SGK3, ZDHHC14, RNFT1, DIPK1C, MFN2, GDI2,
LOC100287808, CDC7, MFGE8, INTS10, C9orf163, PSKH1, GXYLT1, PIGS, LRRC3B, CAPNS1, PANK4, ZNF618, KCTD17, ENSG00000259275, AC073046.1, FAM240C, GNAS-AS1, ENSG00000278986, UCHL3, OSBPL10, TMEM225B, DRAP1, AP2B1, AK4, AKAP1-DT,
ENSG00000251396, CEACAM21, AC015878.2, COL25A1, DUSP4, APPL2, EPHB2, PEA15, ENSG00000237854, NDUFA12, CNBP, CABIN1, SECISBP2L, MTRES1, CLCN3, PRPF39-DT, CAPS2, WNK1, SPRYD7, ENTREP3, POLR2L, PHEX, AL512380.2, SKIC3, SLC25A5,
RNU12, CFAP20DC, PPP2R2A, HAGHL, TAF4, ELAPOR1, CD24, C17orf58, TMBIM6, BSN-DT, LINC02236, WIPI2, AKR1E2, AC010997.5, ZBTB42, TST, TMEM265, ENSG00000256843, MEAF6, ZNF347, SLITRK3, PFKP, CCNK, ENSG00000236269, GPHN,
RFK, URI1, RPS27L, FBXL2, KIRREL1, CHID1, BAD, MAOB, CTNNA1, TMEM181, PORCN-DT, MIR3661, SKIL, ENSG00000256632, L1CAM, NDUFA7, FOSB, ARMC6, DUS4L, RNF208, ANKRD13C-DT, RGS16, GHR, POLI, MTLN,
ABCG4, ENSG00000240652, TBX21, ZC3H3, ABHD17C, CECR3, CPZ, LINC01956, NUP93-DT, IFNL4P1, SUGT1P3, CPEB3, DHCR24, ANKH, SH3RF1, TBC1D19, MED15, ENSG00000259467, SETD9, ENSG00000258704, GBA1, MCU, SLC8A2, INO80, ENSG00000249738,
ROSSALIND, TIPE1, DUSP6, ENSG00000223725, RELL1, SORCS2, GMFB, ADGRE3, FAM13A, LINC01159, PDZRN3, TRABD, CYP2S1, PARK7, LOC124906685, ENSG00000246627, ETV5, STK11, UPF1, SMIM20, GLS, Z93930.2, ENSG00000257345, CHORDC1, TOX2,
RIPPLY2, SPEN, ZNF575, AC025287.2, HEYL, MT1A, P2RY2, ANKRD52, RBBP5, ATXN7L1, WT1, TXNDC5, LSM6, NPY2R, CCDC149, EMILIN3, ADPRM, MAP2K5, PSMF1, ARL8A, SLC12A6, ZBTB37, KDM4B, GAPLINC, FBF1,
MKNK1, GBA2, ENSG00000271707, AL136141.1, CAMK2G, TANGO6, MRPL20, KLHL17, TF, TIPRL, TRDMT1, EVI5, PGP, SLC1A7, ZNF567, ADRA2C, CREB5, CFAP100, AC008763.1, ZDHHC5, RPL18, PHACTR1, TFEB, VPS4B, UBR1,
SCO1, STAT1, EIF3H, APOC2, AL136307.1, ENSG00000185960, AC002470.1, TSTD3, ENSG00000179899, ANP32A, SRBD1, TMEM151B, SETD2, KLF15, VIRMA-DT, FSTL3, GALNTL6, VSTM2A, FXYD5, SMARCA4, ENSG00000180867, RTN3, SURF6, RASSF7, MIR1258,
ELP6, TJP2, ZBTB35, ENSG00000253483, CDH3-AS1, ACO1, ATIC, THAP12P8, LOC283683, GK5, C1orf94, TMED2, LINC01140, ELAVL3, PEX19, RYR2, ENSG00000105988, POGK, SERPING1, ENSG00000227634, SMG6, EIF3A, CDH22, ABCB6, SERTAD3-AS1,
IVD, IL1RAP, ENSG00000231566, TAFA4, ZNG1B, GP1BB, ATF6-DT, PAM, VSIG2, ZNF672, AL020997.2, NADK2, MIPOL1, ENSG00000281880, ENSG00000235354, LAMB1, CALD1, HHEX, IL1R1, DLGAP5, NUP133, ZNF441, ELOC, DIRC3, FAM151B,
MED14, ST6GAL1, ARHGEF7-AS2, ENSG00000224728, RSBN1L, SLC9A7, ENSG00000231466, NEURL4, PPP1R11, NVL, OLA1P2, DPCD, PTGER4, TM2D3, KAT2A, TNS2, AGPS-DT, ABCA7, FAM50B, SFXN2, PRDX4, ZNF449, USP48, TAF2, CYP51A1,
PICK1, AL132822.1, IGSF11, SENP6, LINC02352, GDF5, SPMIP8, NEFL, LCMT1, SEMA3D, ENSG00000269458, ZNF174, CTDSPL2, ALDH2, SF3B1, NUDT4, MIF4GD-DT, PHETA2, HSF1, LINC01518, SLC27A1, AC114956.3, CARD11, ENSG00000233966, AC004156.1,
YARS1, USP6NL, GDF9, C16orf46, HPX, ENSG00000235501, GADD45G, SLC16A1, ENSG00000223745, LOC112268162, IMPACT, SLC13A5, ENSG00000280240, RGS14, SCRN1, STX1A, ACTR1B, DUSP7, THOP1, RPL7P17, MEMO1P4, FKBP4, RFTN1, TRPA1, C2CD2L,
MOCOS, ENSG00000177776, MTSS2, AC103858.2, CPLX1, AL592464.2, NPNT, FBLN1, PRR29, PDLIM7, PJVK, FAM43A, MSC-AS1, MEX3D, UROS, ENSG00000262304, TCHP, SGCB, ENSG00000264589, CAPN2, AC069148.1, DCLK2, ENSG00000254733, CARD9, ADAMTS7P4
